Epilepsy progressive myoclonic type 3
Homo sapiens, Enrichr library Rare Diseases GeneRIF Gene Lists

Set type: genes associated with a disease
Resource: https://www.ncbi.nlm.nih.gov/gene/about-generif

Genes (14):
- COL6A2 (collagen type VI alpha 2 chain)
- KCTD7 (potassium channel tetramerization domain containing 7)
- ATXN3 (ataxin 3)
- ATN1 (atrophin 1)
- CSTB (cystatin B)
- EPM2A (EPM2A glucan phosphatase, laforin)
- LMNB2 (lamin B2)
- GBA1 (glucosylceramidase beta 1)
- TBP (TATA-box binding protein)
- C9orf72 (C9orf72-SMCR8 complex subunit)
- TYROBP (transmembrane immune signaling adaptor TYROBP)
- KCNC1 (potassium voltage-gated channel subfamily C member 1)
- ATXN1 (ataxin 1)
- CACNA1A (calcium voltage-gated channel subunit alpha1 A)
